# ERK2/Mapk1

Organism: Mus musculus
Source: PTMsigDB
Category: kinase substrate sites curated by PhosphoSitePlus

Substrates and sites (134):
- Mybbp1a (MYB binding protein (P160) 1a): S1280
- Ripor1 (RHO family interacting cell polarization regulator 1): T351
- Irs1 (insulin receptor substrate 1): S612
- Atg2b (autophagy related 2B): T398
- Aebp1 (AE binding protein 1): T1003
- Phf2 (PHD finger protein 2): S651
- Dlgap5 (DLG associated protein 5): S328
- Prrc2a (proline-rich coiled-coil 2A): S1002; S1217; T609
- Cdc42ep1 (CDC42 effector protein 1): S113
- Nrip1 (nuclear receptor interacting protein 1): T202; T207
- Ubap2l (ubiquitin-associated protein 2-like): T864
- Cdc42ep2 (CDC42 effector protein 2): S101
- Tpx2 (TPX2, microtubule-associated): T369
- Stmn1 (stathmin 1): S38; S25
- Lmna (lamin A): S22
- Rai14 (retinoic acid induced 14): T249
- Egfr (epidermal growth factor receptor): T695
- Slx9 (SLX9 ribosome biogenesis factor): S38
- Akap12 (A kinase anchor protein 12): S273
- Tbc1d23 (TBC1 domain family, member 23): T514
- Kcnd2 (potassium voltage-gated channel, Shal-related family, member 2): S616
- Rcan1 (regulator of calcineurin 1): S165
- Klf4 (Kruppel-like transcription factor 4 (gut)): S132
- Ssbp3 (single-stranded DNA binding protein 3): T360
- Mcrip1 (MAPK regulated corepressor interacting protein 1): T30
- Ahctf1 (AT hook containing transcription factor 1): T1954
- Etv1 (ets variant 1): S146; T139; T143; S94
- Ubap2 (ubiquitin-associated protein 2): T964
- Pdxdc1 (pyridoxal-dependent decarboxylase domain containing 1): T691
- Crybg1 (crystallin beta-gamma domain containing 1): T655
- Arhgef17 (Rho guanine nucleotide exchange factor 17): T695
- Supv3l1 (suppressor of var1, 3-like 1 (S. cerevisiae)): S725
- Zc3hc1 (zinc finger, C3HC type 1): S353; S358
- Ncor2 (nuclear receptor co-repressor 2): T1718
- Gtse1 (G two S phase expressed protein 1): S460
- Q3URZ6: T510
- Junb (jun B proto-oncogene, AP-1 transcription factor subunit): S256
- Atf2 (activating transcription factor 2): T53
- Tpr (translocated promoter region, nuclear basket protein): S2223; T2205; T2184
- Mast2 (microtubule associated serine/threonine kinase 2): S1337
- Mast4 (microtubule associated serine/threonine kinase family member 4): S1436
- Pla2g4a (phospholipase A2, group IVA (cytosolic, calcium-dependent)): S505
- Snx2 (sorting nexin 2): T104
- Gata6 (GATA binding protein 6): S264
- Sned1 (sushi, nidogen and EGF-like domains 1): T1239
- P84244: S28
- Ppp1r9b (protein phosphatase 1, regulatory subunit 9B): S205; S15
- Foxo3 (forkhead box O3): S293
- P68433: S10
- Irs2 (insulin receptor substrate 2): T653
- Rell1 (RELT-like 1): T262
- Sorbs3 (sorbin and SH3 domain containing 3): T648
- Tnfrsf1a (tumor necrosis factor receptor superfamily, member 1a): S299; S273; S269; T265
- Dync1i2 (dynein cytoplasmic 1 intermediate chain 2): S81
- Smad4 (SMAD family member 4): T276
- Gja1 (gap junction protein, alpha 1): S282; S279; S255
- Q9QY06: T1317
- Bcl2 (B cell leukemia/lymphoma 2): S70
- Dennd4c (DENN domain containing 4C): S1221
- Rexo1 (REX1, RNA exonuclease 1): T259
- Supt5 (suppressor of Ty 5, DSIF elongation factor subunit): S664
- Stxbp1 (syntaxin binding protein 1): S241; T574
- Dync1li1 (dynein cytoplasmic 1 light intermediate chain 1): S516
- Rai1 (retinoic acid induced 1): T1051
- Ahnak (AHNAK nucleoprotein): S4879; S2985; S217; S4890; T695; S4906; T5567
- Shc1 (src homology 2 domain-containing transforming protein C1): S36
- Bik (BCL2-interacting killer): T116
- Cep170 (centrosomal protein 170): T562
- Gli2 (GLI-Kruppel family member GLI2): T885
- Mapk1 (mitogen-activated protein kinase 1): Y185
- Erf (Ets2 repressor factor): T529
- Safb2 (scaffold attachment factor B2): S387
- Nfatc4 (nuclear factor of activated T cells, cytoplasmic, calcineurin dependent 4): S676
- Cebpb (CCAAT/enhancer binding protein beta): T188
- Nid1 (nidogen 1): S331
- Rps6ka1 (ribosomal protein S6 kinase A1): S369
- Rps3 (ribosomal protein S3): T221
- Phldb1 (pleckstrin homology like domain, family B, member 1): S463; S445
- Tfpi (tissue factor pathway inhibitor): S210
- Ksr1 (kinase suppressor of ras 1): T274; T260; S443
- Tanc1 (tetratricopeptide repeat, ankyrin repeat and coiled-coil containing 1): S1561
- Map1a (microtubule-associated protein 1 A): T1806; T2182
- Jun (Jun proto-oncogene, AP-1 transcription factor subunit): S246
- Gata4 (GATA binding protein 4): S105
- Ndel1 (nudE neurodevelopment protein 1 like 1): T219
- Wiz (widely-interspaced zinc finger motifs): S1016
- P42225: S727
- Rbpms (RNA binding protein gene with multiple splicing): T118
- Dlg5 (discs large MAGUK scaffold protein 5): T1279
- Cep170b (centrosomal protein 170B): T968; T529
- Etv3 (ets variant 3): S139
- Rtn4 (reticulon 4): T156
- Cfl1 (cofilin 1, non-muscle): T25
- Stk10 (serine/threonine kinase 10): T950
- Dock1 (dedicator of cytokinesis 1): T1772
- Tgfb1i1 (transforming growth factor beta 1 induced transcript 1): S141
- Bcl2l11 (BCL2 like 11): S55; S65; S100; T112
- Dcp1a (decapping mRNA 1A): S339; S335
- Safb (scaffold attachment factor B): S366
- Rbfox2 (RNA binding protein, fox-1 homolog (C. elegans) 2): T65
- Ugdh (UDP-glucose dehydrogenase): T474
- Map2k1 (mitogen-activated protein kinase kinase 1): T292; T386
- Noxa1 (NADPH oxidase activator 1): Y252
- Larp1 (La ribonucleoprotein 1, translational regulator): S751; T278
- Hnrnph2 (heterogeneous nuclear ribonucleoprotein H2): S104
- Esr2 (estrogen receptor 2 (beta)): S87; S105
- Eif4enif1 (eukaryotic translation initiation factor 4E nuclear import factor 1): S114
- Mapkapk2 (MAP kinase-activated protein kinase 2): T320
- Hnrnph1 (heterogeneous nuclear ribonucleoprotein H1): S104
- Raph1 (Ras association (RalGDS/AF-6) and pleckstrin homology domains 1): S611; T879
- Ptk2 (PTK2 protein tyrosine kinase 2): S910
- Map1b (microtubule-associated protein 1B): T1784
- Q80WR0: T610
- Xrn2 (5'-3' exoribonuclease 2): T439
- Ets1 (Ets proto-oncogene 1, transcription factor): S41; T38
- Cnot12 (CCR4-NOT transcription complex subunit 12): T131; T1025
- Ripk3 (receptor-interacting serine-threonine kinase 3): T399
- Trp53 (transformation related protein 53): S18
- Gigyf2 (GRB10 interacting GYF protein 2): S30
- Foxo1 (forkhead box O1): S475; S326; S429; T557; S415; S413; S467; S284; S246; S295
- Mast1 (microtubule associated serine/threonine kinase 1): S1260
- Th (tyrosine hydroxylase): S31
- Khdrbs1 (KH domain containing, RNA binding, signal transduction associated 1): T71; S58; T84
- Trp53bp2 (transformation related protein 53 binding protein 2): T585
- Nr5a1 (nuclear receptor subfamily 5, group A, member 1): S203
- Prkca (protein kinase C, alpha): T638
- Pgr (progesterone receptor): S294
- Gata1 (GATA binding protein 1): S26
- Ets2 (Ets proto-oncogene 2, transcription factor): T72
- Dnajc30 (DnaJ heat shock protein family (Hsp40) member C30): T137
- Cnn3 (calponin 3, acidic): S293
- Oga (O-GlcNAcase): T709
- Fosl2 (fos-like antigen 2): T322; S200; S120; S230; S320
- Elk1 (ETS transcription factor ELK1): S384
